# threonine degradation III (to methylglyoxal)

Organism: Mus musculus
Source: MouseCyc, ConsensusPathDB

Genes (3):
- Maob (monoamine oxidase B)
- Aoc3 (amine oxidase, copper containing 3)
- Tdh (L-threonine dehydrogenase)
